Gene set: PMC9880519-PUL2-13-e12191-s002.xlsx-PBMCs-COVID-19-up-PAH-down-PBMC
Species: Homo sapiens
Database: Enrichr library Rummagene signatures
Study: PMC9880519
Set type: gene sets mined from supplementary tables of open-access papers
Resource: https://rummagene.com/

Labelled up (49):
TRAF3IP2, CACYBP, BCL7C, MRPL10, LSM7, TECR, RABGGTB, RPUSD2, ERGIC3, HERC2, TUFM, SFXN1, EIF3G, MRPL9, TNFRSF13B, HMGA1, USE1, POLR2I, TMEM97, MRPS15, PHB2, RNPS1, RPL38, DNAJC9, TSR3,
RPS9, FKBP11, NDUFB8, RAD51C, DAZAP1, MAGED1, EBPL, UXT, SSR2, CD320, MRPL55, NHP2, EIF3K, NOL7, AQP3, RPL27, SEC63, HMGB1, DAP3, ANKRD39, LYAR, MBIP, MMAB, NFU1
